Organism: Caenorhabditis elegans
Source: Alliance of Genome Resources curated wild-type expression

Genes expressed here (2):
- elt-1 (GATA-type domain-containing protein;Transcription factor elt-1): (Nematoda Life Stage, in situ reporter) PMID:16303852
- efn-4 (Ephrin-4): (Nematoda Life Stage, in situ reporter) PMID:12679110

Structure: male tail seam cell
seam cell in male tail; does not fuse with main seam, does not make alae.
Identifier: WBbt:0006912
Parent terms: is a seam cell; is a male-specific anatomical entity; is a syncytium
